Organism: Homo sapiens
Source: miEAA, GO Annotations indirect mature

microRNAs (1):
hsa-miR-423-3p

microRNA set: response to lipoic acid (GO:1903442)
